Organism: Drosophila melanogaster
Source: GTRD 18.06
Method: at least one ChIP-seq meta-cluster of the factor in the promoter, -1000 to +100 bp from the transcription start site

Bound genes (300):
Ac13E, Acp63F, Adgf-A2, alien, amon, AMPdeam, AMPKalpha, Amun, AnxB10, Apoltp, AQP, asRNA:CR43243, asRNA:CR43426, asRNA:CR44064, asRNA:CR44107, asRNA:CR44179, asRNA:CR44512, asRNA:CR45134, asRNA:CR46264, Atox1, bbx, Bet5, bin3, blot, brwl,
bves, Bx, c12.1, c12.2, C15, Cad96Cb, CadN, CBP, CG10237, CG10433, CG10713, CG11041, CG11145, CG11378, CG1142, CG11438, CG1208, CG12643, CG1275, CG13047, CG13204, CG13501, CG13607, CG13631, CG13931,
CG14244, CG14984, CG15172, CG15337, CG15529, CG15601, CG15646, CG15784, CG15822, CG1632, CG1764, CG18131, CG18507, CG18622, CG18661, CG1888, CG2246, CG2772, CG2816, CG2865, CG2930, CG31021, CG31174, CG31431, CG32115,
CG32182, CG32512, CG32767, CG32772, CG33632, CG33725, CG34056, CG34355, CG34417, CG3603, CG42245, CG42353, CG42784, CG42806, CG43658, CG43799, CG44569, CG44838, CG4496, CG4586, CG4627, CG46308, CG5535, CG5966, CG6420,
CG6891, CG7330, CG8249, CG8483, CG8611, CG8736, CG8950, CG9107, CG9281, CG9331, CG9522, CG9784, CG9815, chas, chif, cic, cpo, Cpr72Eb, Csk, ct, CycB, Cyp4d20, DCTN4-p62, Dh31-R, DIP-eta,
dmGlut, DNaseII, dnc, ds, Duox, dysf, E(spl)mdelta-HLH, ec, eIF2Bbeta, elav, Elp5, Epg5, Fatp2, FBgn0019643, FBgn0028336, FBgn0038421, FBgn0259700, Fhos, Fim, firl, fkh, fliI, frm, fw, Gbp1,
Gbp2, Gga, Gmap, Gs1, GstT3, GstT4, GV1, Hayan, hep, Hers, HLH4C, Hs3st-A, IntS6, IP3K2, jbug, Jheh1, Kah, Kal1, Karl, lic, Lmpt, lncRNA:CR31840, lncRNA:CR34335, lncRNA:CR42657, lncRNA:CR43126,
lncRNA:CR43700, lncRNA:CR43716, lncRNA:CR43963, lncRNA:CR44032, lncRNA:CR44091, lncRNA:CR44199, lncRNA:CR44299, lncRNA:CR44421, lncRNA:CR44547, lncRNA:CR44661, lncRNA:CR44681, lncRNA:CR44709, lncRNA:CR44721, lncRNA:CR44867, lncRNA:CR44893, lncRNA:CR45421, lncRNA:CR45650, lncRNA:CR45660, Lrpprc2, magu, Mal-A5, mamo, mask, mbl, MEP-1,
MetRS-m, mir-276a, Mov10, mRpL30, mrt, Msp300, Msr-110, mtg, mthl5, MYPT-75D, ND-75, ND-ASHI, nej, Nepl19, Nepl20, NK7.1, Nph, Nrg, Obp56a, Obp99b, oc, org-1, orion, out, p53,
P5CDh1, Pde11, ph-d, ph-p, Phf7, pigs, Ppcs, prage, prtp, ps, Ptpmeg2, puc, px, raskol, rdgBbeta, rdgC, Reph, RIC-3, RluA-1, Rnp4F, Rok, RpS19a, rt, Rtel1, Sap47,
sav, SCaMC, scaRNA:MeU5-C46, sdk, sdt, Setd3, sha, shep, Sidpn, snoRNA:Me28S-G3081a, Sou, spri, Sptr, spz3, stl, Stt3A, sug, sw, Swt1, Syx4, t-cup, Tak1, Tango5, Tbh, Teh4,
Ten-a, Tet, Tgi, Timp, tnc, Tob, tRNA:Ala-AGC-2-2, tRNA:Gln-TTG-2-1, tRNA:Glu-CTC-3-1, tRNA:Leu-CAA-2-2, tRNA:Pro-TGG-1-2, Trpm, Try29F, Tsp42El, Tsp5D, Ttc7, tty, tun, tutl, twz, Ublcp1, Ugalt, Uhg1, wtrw, yin

Factor: Zaf1 (ZAD and Architectural Function 1)
